# Mesenchymal cell:Fetal Liver

Organism: Homo sapiens
Source: Enrichr library CellMarker Augmented 2021
Set type: marker genes of a cell type
Resource: http://biocc.hrbmu.edu.cn/CellMarker/

Genes (100):
MRGPRF HEPH SVEP1 ITGA11 CD248 LDB2 MASP1 PDGFRA LAMA2 ASPN COL14A1 COL1A2 VCAM1 CXCL12 TAGLN FNDC1 THY1 LMOD1 FAP SOD3 SLIT3 FIBIN RUNX1T1 C1QTNF5 MXRA5
CCDC80 C1R PRRX1 COL4A2 TNC RASL12 ADAMTSL1 SSC5D ADGRL4 MEDAG LUM PTGIS FMOD HMCN1 BGN EDNRA COL6A3 FBXL7 DPT COL5A2 ADAMTS5 SEMA5A ANGPTL2 ELN FBLN2
COL6A1 COL16A1 SPARC ADAMTS2 CDH11 FBLN1 LAMA4 POSTN PAMR1 NID2 PCDH18 EFEMP2 COL6A2 IGFBP5 THBS2 SULF1 TEK SGCD ACTA2 DDR2 ABI3BP PODN FSTL1 COL11A1 DCN
MMP2 ADAMTS12 COL4A1 ISLR EFS C1S PDZRN3 MFAP4 FRZB COL5A1 OLFML3 AEBP1 FN1 COL12A1 CPXM2 COL3A1 TMEM47 COL15A1 CNN1 PDGFRB NTM GJA1 ADAM33 FBN1 COL1A1
